# SARS-COV-2-S4-3-DOWN RALOXIFENE-1

Organism: Homo sapiens
Source: Enrichr library Enrichr Users Contributed Lists 2020
Set type: gene lists contributed by users
Resource: https://maayanlab.cloud/Enrichr

Down-regulated or lower (75):
ANLN ASF1B AURKB BIRC5 BUB1B CDC20 CDC45 CDC6 CDCA5 CDCA8 CDT1 CENPO CHAF1B CKS1B DLGAP5 ESPL1 EXO1 FANCG FANCI FEN1 FOXM1 HJURP HSPA2 IMPA2 KIF18B
KIF20A KIF2C KIF4A KIF4B KNSTRN LIG1 LMNB1 MCM2 MCM3 MCM4 MCM5 MCM7 MELK MKI67 MYBL2 NASP NCAPD3 NCAPG2 NCAPH PASK PHF19 PLK1 PLK4 POLA1 PRC1
PRIM1 RAD51 RAD54L RFC2 RFWD3 RNASEH2A RRM2 SAC3D1 SACK1D SPAG5 SUV39H1 TACC3 TCF19 TICRR TK1 TMEM201 TPX2 TRAIP TRIP13 TUBB TUBB4B TUBB6 TUBG1 TYMS UNG
